Organism: Mus musculus
Source: miEAA, miRBase Seed family mature

microRNAs (1):
mmu-miR-495-5p

microRNA set: AAGUUGC
